Compound: losartan
Species: Homo sapiens
Database: DSigDB
Evidence: approved drug, PubChem bioassay activity

Targets (4):
- AGTR1 (angiotensin II receptor type 1): IC50 0.00562 uM; IC50 0.0162 uM
- CYP2C9 (cytochrome P450 family 2 subfamily C member 9): IC50 2.882 uM
- CYP3A4 (cytochrome P450 family 3 subfamily A member 4): Potency 19.9526 uM
- PPARG (peroxisome proliferator activated receptor gamma): Ratio Potency (uM) 16.9301 uM; Potency 23.9145 uM
